lymphocyte differentiation
Homo sapiens, Harmonizome dataset GO Biological Process Annotations 2015

The process in which a relatively unspecialized precursor cell acquires specialized features of a lymphocyte. A lymphocyte is a leukocyte commonly found in the blood and lymph that has the characteristics of a large nucleus, a neutral staining cytoplasm, and prominent heterochromatin. (Gene Ontology, GO_0030098)

Link: http://amigo.geneontology.org/amigo/term/GO:0030098
Set type: biological process

Genes (172):
PTK2B, NHEJ1, IL11, SATB1, TPD52, PIK3R1, BLNK, BCL6, IFNA6, IL2, TNFSF8, IFNA16, JAK3, GPR183, BCL2, GLI3, MPZL2, FZD8, IL15, MERTK, PKNOX1, ATP11C, ITGB1, JMJD6, EOMES,
DCLRE1C, IFNB1, CDK6, ID2, CR2, SEMA4A, LY6D, CMTM7, CD40LG, BCL11A, POU1F1, NTRK1, BCL3, LCK, FLT3, MSH2, GIMAP1, SP3, LYL1, IFNE, HDAC5, FLT3LG, IL4, AICDA, NKX2-3,
FOXP1, FUT7, CLCF1, JAG2, LGALS8, IFNA4, PIK3CD, FZD9, PAX1, SOX4, HHEX, ADA, PLCG2, APC, TBX21, POLM, IFNW1, STAT5B, IFNA10, BATF, TYRO3, ADAM17, TP53, BLK, VCAM1,
ZBTB1, RAG1, DCAF1, EGR1, DNAJA3, BRAF, LIG4, WNT1, TXK, RPS6, PTGER4, CHD7, CD3D, LRRC8A, LGALS1, RAG2, CEBPG, RSAD2, KLF6, PTPN2, NFAM1, CTNNB1, FZD7, RPL22, MALT1,
RBPJ, MAFB, RORA, RELB, RORC, IRF1, IL12B, XRCC4, HDAC9, IFNA14, ZFP36L1, IL7R, IFNG, IFNA7, PATZ1, KIT, RUNX2, ITK, RHOH, ABL1, PREX1, FNIP1, ITGA4, PRKDC, AXL,
RC3H2, ZAP70, TCF3, ZNF683, IL10, SHH, NKAP, SPI1, MYB, CBFB, IFNA5, TUSC2, BCL11B, STAT5A, IFNK, ONECUT1, IL18R1, PPP3CB, POU2F2, PLCL2, RIPK3, IFNA21, PTPRC, IFNA17, PTPN22,
ANXA1, ABL2, CD79A, NCOR1, ATP7A, ITFG2, LEF1, IKZF1, CD8A, ZFP36L2, BLM, TGFB1, HDAC4, RC3H1, IFNA8, GATA3, FZD5, CD4, CD28, TCF7, FADD, B2M
